Organism: Danio rerio
Source: Gene Ontology annotations
Aspect: biological process
Evidence codes: IBA biological aspect of ancestor; IMP mutant phenotype

Genes annotated directly (3):
- desma (desmin a): acts upstream of or within, IMP PMID:26051936
- rnf207b (ring finger protein 207b): acts upstream of, IMP PMID:25281747 | involved in, IBA
- strip2 (striatin interacting protein 2): acts upstream of or within, IMP PMID:27122098

Further genes annotated to more specific terms (4):
pkd2, si:dkey-28b4.8, tmem161b, wtip

GO term: regulation of cardiac muscle contraction
Any process that modulates the frequency, rate or extent of cardiac muscle contraction.
Identifier: GO:0055117
Parent terms: is a regulation of striated muscle contraction; is a regulation of heart contraction
Regulates: regulates cardiac muscle contraction
Child terms with annotated genes: regulation of cardiac muscle contraction by calcium ion signaling (5)
